Organism: Dictyostelium discoideum
Source: Gene Ontology annotations
Aspect: biological process
Evidence codes: IBA biological aspect of ancestor; IEA electronic annotation; IMP mutant phenotype; TAS traceable author statement

Genes annotated directly (38):
- act3 (hypothetical protein): involved in, TAS PMID:15726806; IEA
- ctxB (cortexillin II): involved in, IMP PMID:8752217; IEA
- act15 (hypothetical protein): involved in, TAS PMID:15726806; IEA
- rasG (Ras GTPase): acts upstream of or within, IMP PMID:16822579
- act6 (hypothetical protein): involved in, TAS PMID:15726806; IEA
- act19 (hypothetical protein): involved in, TAS PMID:15726806; IEA
- rdiA (hypothetical protein): acts upstream of or within, TAS PMID:15726806
- act2 (hypothetical protein): involved in, TAS PMID:15726806; IEA
- fia (actin domain-containing protein): involved in, IEA
- talA (hypothetical protein): acts upstream of or within, IMP PMID:15194808
- pirA (component of SCAR regulatory complex): acts upstream of or within, IMP PMID:16822579 | involved in, IBA
- act4 (hypothetical protein): involved in, TAS PMID:15726806; IEA
- act22 (hypothetical protein): involved in, TAS PMID:15726806; IEA
- myoI (class VII unconventional myosin): acts upstream of or within, IMP PMID:15194808
- act5 (hypothetical protein): involved in, TAS PMID:15726806; IEA
- act7 (hypothetical protein): involved in, TAS PMID:15726806; IEA
- sadA (substrate adhesion molecule): acts upstream of or within, IMP PMID:12499361
- act24 (hypothetical protein): involved in, IEA
- act13 (hypothetical protein): involved in, TAS PMID:15726806; IEA
- act10 (hypothetical protein): involved in, TAS PMID:15726806; IEA
- act17 (hypothetical protein): involved in, IEA
- DDB_G0275305 (hypothetical protein): involved in, IEA; IBA
- act8 (hypothetical protein): involved in, TAS PMID:15726806; IEA
- rasS (Ras GTPase): acts upstream of or within, IMP PMID:16822579
- act1 (hypothetical protein): involved in, TAS PMID:15726806; IEA
- act14 (hypothetical protein): involved in, TAS PMID:15726806; IEA
- ctxA (actin binding protein): involved in, IMP PMID:8752217; IEA
- napA (component of SCAR regulatory complex): involved in, IBA
- act9 (hypothetical protein): involved in, TAS PMID:15726806; IEA
- act11 (hypothetical protein): involved in, TAS PMID:15726806; IEA
- phg2 (ARK family protein kinase): acts upstream of or within, IMP PMID:15194808
- atg1 (ULK family protein kinase): involved in, IMP (part of cell growth) PMID:39056773
- DDB_G0267496 (hypothetical protein): involved in, IEA; IBA
- act16 (hypothetical protein): involved in, TAS PMID:15726806; IEA
- forH (actin binding protein): acts upstream of or within, IMP PMID:20057961
- act20 (hypothetical protein): involved in, TAS PMID:15726806; IEA
- act12 (hypothetical protein): involved in, TAS PMID:15726806; IEA
- act21 (hypothetical protein): involved in, TAS PMID:15726806; IEA

GO term: cell morphogenesis
The developmental process in which the size or shape of a cell is generated and organized.
Identifier: GO:0000902
Synonyms: cellular morphogenesis
Parent terms: is a anatomical structure morphogenesis
